chr14 105857513 105859553
Homo sapiens, miEAA, miRBase Cluster precursor

microRNAs (4):
hsa-mir-4507, hsa-mir-4537, hsa-mir-4538, hsa-mir-4539
